# postsynaptic early endosome

Organism: Rattus norvegicus
Source: Gene Ontology annotations
Aspect: cellular component
Evidence codes: IEA electronic annotation; ISO sequence orthology

An early endosome of the postsynapse. It acts as the major sorting station on the endocytic pathway, targeting neurotransmitter receptors for degregation or recycling.

Genes annotated directly (4):
- Eea1 (early endosome antigen 1): is active in, IEA; ISO
- Snx27 (sorting nexin 27): is active in, ISO
- Snx6 (sorting nexin 6): is active in, IEA; ISO
- Vps26b (VPS26 retromer complex component B): is active in, IEA; ISO

Further genes annotated to more specific terms (1):
- Gripap1 (GRIP1 associated protein 1)

Identifier: GO:0098842
Parent terms: is a early endosome; is a postsynaptic endosome
Child terms with annotated genes: postsynaptic early endosome membrane (1)
